Organism: Arabidopsis thaliana
Source: Gene Ontology annotations
Aspect: cellular component
Evidence codes: IBA biological aspect of ancestor

Genes annotated directly (2):
- AT5G08300 (Succinyl-CoA ligase, alpha subunit): part of, IBA
- AT5G23250 (Succinyl-CoA ligase, alpha subunit): part of, IBA

GO term: succinate-CoA ligase complex (ADP-forming)
A heterodimeric enzyme complex, composed of an alpha and beta chain, most usually found in (but not limited to) bacteria. Functions in the TCA cycle, hydrolyzing succinyl-CoA into succinate and CoA, thereby forming ATP.
Identifier: GO:0009361
Synonyms: succinyl-CoA synthetase, ADP-forming
Parent terms: is a succinate-CoA ligase complex
